microRNA set: Neuroma Acoustic
Species: Homo sapiens
Database: miEAA, miRWalk Diseases mature

microRNAs (1):
- hsa-miR-7-5p
